Compounds and their targets, Probes & Drugs
Organism: Homo sapiens
Each line gives the genes, then the name.

CCKAR (biochemical pActivity 6.15); CCKBR (biochemical pActivity 8.64) -> GV-150013
CCKAR (biochemical pActivity 6.1; cellular pActivity 8.43); CCKBR (antagonist; biochemical pActivity 8.4; cellular pActivity 7.4) -> [125I]-BDZ2
CCKAR (biochemical pActivity 6.24); CCKBR (biochemical pActivity 6.77) -> PD-138915
CCKAR (biochemical pActivity 6.27); CCKBR (biochemical pActivity 7.88) -> PD-140547
CCKAR (biochemical pActivity 6.4) -> PD181103
CCKAR (biochemical pActivity 6.41; cellular pActivity 7.33); CCKBR (cellular pActivity 7.5) -> PD086213
CCKAR (biochemical pActivity 6.45); CCKBR (biochemical pActivity 4.16) -> PD180616
CCKAR (biochemical pActivity 6.7) -> PD178969
CCKAR (biochemical pActivity 6.9; cellular pActivity 6.9); CCKBR (biochemical pActivity 8.0; cellular pActivity 8.0) -> GW 7854
CCKAR (biochemical pActivity 7.05) -> PD178968
CCKAR (biochemical pActivity 7.1; cellular pActivity 7.1); CCKBR (biochemical pActivity 8.6; cellular pActivity 8.6) -> GR-199114X
CCKAR (biochemical pActivity 7.3; cellular pActivity 4.91); CCKBR (biochemical pActivity 5.25) -> PD119671
CCKAR (biochemical pActivity 7.52); CCKBR (biochemical pActivity 5.42) -> CR-1795
CCKAR (biochemical pActivity 7.92; cellular pActivity 5.38) -> AMIGLUMIDE
CCKAR (biochemical pActivity 7.96); CCKBR (biochemical pActivity 5.28) -> ICX5608840
CCKAR (biochemical pActivity 8.29; cellular pActivity 5.46) -> A65186
CCKAR (biochemical pActivity 8.43); CCKBR (biochemical pActivity 5.35) -> A-74498
CCKAR (biochemical pActivity 8.8); CCKBR (biochemical pActivity 5.54) -> IQM-95333
CCKAR (biochemical pActivity 9.03); CCKBR (biochemical pActivity 9.54; cellular pActivity 9.7); AMY2 (biochemical pActivity 10.3) -> PD184215
CCKAR (biochemical pActivity 9.22); CCKBR (biochemical pActivity 9.22) -> PD184204
CCKAR (biochemical pActivity 9.7); CCKBR (biochemical pActivity 8.49; cellular pActivity 7.42) -> Gastrin
CCKAR (biochemical pActivity 9.98) -> PD119672
CCKAR (cellular pActivity 4.9) -> VL-0699
CCKAR (cellular pActivity 6.32); CCKBR (agonist; cellular pActivity 8.86) -> Gastrin I, human
CCKAR (cellular pActivity 6.33); CCKBR (biochemical pActivity 8.54; cellular pActivity 9.97) -> PD160028
CCKAR (inducer, agonist; drug target); CCKBR (agonist) -> CERULETIDE
CCKAR (inhibitor, antagonist; biochemical pActivity 7.5; drug target); CCKBR (inhibitor) -> dexloxiglumide
CCKAR (inhibitor, antagonist; biochemical pActivity 9.17); CCKBR (biochemical pActivity 6.51) -> PRANAZEPIDE
CCKBR (agonist) -> gastrin-14
CCKBR (agonist) -> desulfated gastrin-34
CCKBR (agonist; biochemical pActivity 6.5) -> A-71378
CCKBR (agonist; biochemical pActivity 7.47; cellular pActivity 8.78); CCKAR (biochemical pActivity 6.22) -> PENTAGASTRIN
CCKBR (agonist; biochemical pActivity 7.5); CCKAR (agonist; biochemical pActivity 5.3) -> CCK-4
CCKBR (agonist; biochemical pActivity 8.5) -> desulfated cholecystokinin-8
CCKBR (agonist; biochemical pActivity 9.4) -> PBC-264
CCKBR (agonist; biochemical pActivity 9.5) -> BC-264
CCKBR (agonist; biochemical pActivity 9.55; cellular pActivity 9.26); CCKAR (biochemical pActivity 9.12) -> RB-400
CCKBR (antagonist; biochemical pActivity 10.1) -> PD-149164
CCKBR (antagonist; biochemical pActivity 5.7); CCKAR (antagonist; biochemical pActivity 8.9) -> TP-680
CCKBR (antagonist; biochemical pActivity 6.0); CCKAR (agonist; biochemical pActivity 7.6) -> GW-5823
